# Pycr2

Organism: Mus musculus
Source: miEAA, NPInter mature

microRNAs (6):
mmu-miR-125a-3p, mmu-miR-184-3p, mmu-miR-1942, mmu-miR-3099-3p, mmu-miR-486a-5p, mmu-miR-542-3p
